Organism: Staphylococcus aureus USA300
Source: iModulonDB, dataset staph_precise165
Method: independent component analysis of an RNA expression compendium
Expression variance explained: 0.68%

Member genes:
- cap8A (USA300HOU_RS00800): capsular polysaccharide type 5 biosynthesis protein cap5A [Cell wall/membrane/envelope biogenesis]
- capB (USA300HOU_RS00805): capsular polysaccharide biosynthesis protein Cap5B [Cell cycle control, cell division, chromosome partitioning]
- capC (USA300HOU_RS00810): capsular polysaccharide biosynthesis protein Cap8C
- USA300HOU_RS00815: hypothetical protein
- capD (USA300HOU_RS00820): UDP-glucose 4-epimerase [Cell wall/membrane/envelope biogenesis]
- cap5F (USA300HOU_RS00825): capsular polysaccharide biosynthesis protein Cap8F [Cell wall/membrane/envelope biogenesis]
- USA300HOU_RS00830: UDP-N-acetylglucosamine 2-epimerase (non-hydrolyzing)
- cap5H (USA300HOU_RS00835): O-acetyltransferase [Function unknown]
- cap5I (USA300HOU_RS00840): capsular polysaccharide biosynthesis protein [Cell wall/membrane/envelope biogenesis]
- cap5J (USA300HOU_RS00845): capsular polysaccharide biosynthesis protein [Cell wall/membrane/envelope biogenesis]
- cap5K (USA300HOU_RS00850): capsular polysaccharide biosynthesis protein [Cell wall/membrane/envelope biogenesis]
- cap5L (USA300HOU_RS00855): glycosyltransferase WbuB [Cell wall/membrane/envelope biogenesis]
- capM (USA300HOU_RS00860): capsular polysaccharide biosynthesis protein Cap8M [Cell wall/membrane/envelope biogenesis]
- cap5N (USA300HOU_RS00865): UDP-glucose 4-epimerase [Cell wall/membrane/envelope biogenesis]
- wecC (USA300HOU_RS00870): UDP-N-acetyl-D-mannosamine dehydrogenase [Cell wall/membrane/envelope biogenesis]
- kdpC (USA300HOU_RS11205): potassium-transporting ATPase subunit C [Inorganic ion transport and metabolism]
- kdpB (USA300HOU_RS11210): potassium-transporting ATPase subunit B [Inorganic ion transport and metabolism]
- kdpA (USA300HOU_RS11215): potassium-transporting ATPase A chain [Inorganic ion transport and metabolism]
- USA300HOU_RS11220: potassium-transporting ATPase subunit F

iModulon: Capsule Biosynthesis iModulon
Function: Virulence
Category: regulatory
